Organism: Homo sapiens
Source: Alliance of Genome Resources disease annotations
Evidence codes: IAGP association of genotype and phenotype; IEA electronic annotation

Associated genes (1):
- NPR2 (natriuretic peptide receptor 2): implicated, IAGP | implicated via orthology, IEA based on Npr2 (Mmu)

Disease: acromesomelic dysplasia, Maroteaux type
An acromesomelic dysplasia that has material basis in homozygous or compound heterozygous mutation in the NPR2 gene, which encodes natriuretic peptide receptor B, on chromosome 9p13.
Identifier: DOID:0080050
Synonyms: acromesomelic dwarfism Maroteux type; acromesomelic dysplasia 1; acromesomelic dysplasia 1, Maroteaux type; AMD1; AMDM; St. Helena dysplasia
Parent terms: is a autosomal recessive disease; is a spinal disease; is a acromesomelic dysplasia
